Organism: Mus musculus
Source: MSigDB 2026.2.Mm, Mammalian Phenotype Ontology

Members (5):
Nin, Tgm3, Aldh3a2, Irf6, Acer1

Gene set: MP_DELAYED_SKIN_BARRIER_FORMATION
slowed progression in the establishment of the ability of the skin to regulate water loss
Exact source: MP:0009441
